# regulation of DNA-templated transcription elongation

Organism: Xenopus tropicalis
Source: Gene Ontology annotations
Aspect: biological process
Evidence codes: IBA biological aspect of ancestor; IEA electronic annotation; ISS sequence or structural similarity

Any process that modulates the frequency, rate or extent of transcription elongation, the extension of an RNA molecule after transcription initiation and promoter clearance by the addition of ribonucleotides catalyzed by a DNA-dependent RNA polymerase.

Genes annotated directly (3):
- supt16h (SPT16 homolog, facilitates chromatin remodeling subunit): involved in, IBA
- supt5h (SPT5 homolog, DSIF elongation factor subunit): acts upstream of or within, IEA
- znf326 (zinc finger protein 326): acts upstream of or within, ISS

Further genes annotated to more specific terms (25):
btbd18, ccnk, ccnt1, ccnt2, cdc73, cdk12, cdk13, cdk9, ell, ell2, ell3, gtf2f1, leo1, nelfa, nelfb, nelfcd, nelfe, ocel1.2, rnf168, supt4h1, tox4, wdr82, zc3h4, zc3h6, zmynd11

Identifier: GO:0032784
Synonyms: regulation of DNA-dependent transcription, elongation; regulation of DNA-templated transcription, elongation; regulation of transcription elongation, DNA-dependent
Parent terms: is a regulation of DNA-templated transcription
Regulates: regulates DNA-templated transcription elongation
Child terms with annotated genes: negative regulation of DNA-templated transcription, elongation (9); positive regulation of DNA-templated transcription, elongation (17); regulation of transcription elongation by RNA polymerase II (20)
